PMC9528698-NIHMS1835045-supplement-Supp Table 44 7.xlsx-TTN control-Gene TTN
Homo sapiens, Enrichr library Rummagene kinases

Study: PMC9528698
Set type: gene sets mined from supplementary tables of open-access papers
Resource: https://rummagene.com/

Genes (123):
- ACTC1 (actin alpha cardiac muscle 1)
- ADAMTS10 (ADAM metallopeptidase with thrombospondin type 1 motif 10)
- ADCY9 (adenylate cyclase 9)
- ADGRG6 (adhesion G protein-coupled receptor G6)
- AHDC1 (AT-hook DNA binding motif containing 1)
- ANTXR1 (ANTXR cell adhesion molecule 1)
- ARRDC2 (arrestin domain containing 2)
- ARRDC3 (arrestin domain containing 3)
- BACH2 (BACH transcriptional regulator 2)
- CA8 (carbonic anhydrase 8 (inactive))
- CALCR (calcitonin receptor)
- CCDC40 (coiled-coil domain 40 molecular ruler complex subunit)
- CCDC60 (coiled-coil domain containing 60)
- CCND3 (cyclin D3)
- CCNG2 (cyclin G2)
- CD99 (CD99 molecule (Xg blood group))
- CELF2 (CUGBP Elav-like family member 2)
- CHKA (choline kinase alpha)
- CHPT1 (choline phosphotransferase 1)
- CLEC4E (C-type lectin domain family 4 member E)
- CNRIP1 (cannabinoid receptor interacting protein 1)
- CPM (carboxypeptidase M)
- CRISPLD2 (cysteine rich secretory protein LCCL domain containing 2)
- CSGALNACT1 (chondroitin sulfate N-acetylgalactosaminyltransferase 1)
- CSRP3 (cysteine and glycine rich protein 3)
- DAAM1 (dishevelled associated activator of morphogenesis 1)
- DES (desmin)
- DIP2C (DIP2 acetate--CoA ligase C (putative))
- DLG2 (discs large MAGUK scaffold protein 2)
- DLGAP2 (DLG associated protein 2)
- DOCK5 (dedicator of cytokinesis 5)
- ELL2 (elongation factor for RNA polymerase II 2)
- ELMO1 (engulfment and cell motility 1)
- FAM117B (family with sequence similarity 117 member B)
- FKBP5 (FKBP prolyl isomerase 5)
- FMN1 (formin 1)
- GAB1 (GRB2 associated binding protein 1)
- GALNT2 (polypeptide N-acetylgalactosaminyltransferase 2)
- GARNL3 (GTPase activating Rap/RanGAP domain like 3)
- GCLC (glutamate-cysteine ligase catalytic subunit)
- GCNT1 (glucosaminyl (N-acetyl) transferase 1)
- GFOD1 (Gfo/Idh/MocA-like oxidoreductase domain containing 1)
- GLIS3 (GLIS family zinc finger 3)
- GRB10 (growth factor receptor bound protein 10)
- HBA1 (hemoglobin subunit alpha 1)
- HBA2 (hemoglobin subunit alpha 2)
- HBB (hemoglobin subunit beta)
- HBD (hemoglobin subunit delta)
- HCLS1 (hematopoietic cell-specific Lyn substrate 1)
- HECTD4 (HECT domain E3 ubiquitin protein ligase 4)
- IGF1R (insulin like growth factor 1 receptor)
- IGSF21 (immunoglobin superfamily member 21)
- IL6ST (interleukin 6 cytokine family signal transducer)
- IMMP2L (inner mitochondrial membrane peptidase subunit 2)
- INSR (insulin receptor)
- KCNMA1 (potassium calcium-activated channel subfamily M alpha 1)
- KLF9 (KLF transcription factor 9)
- LDLRAD4 (low density lipoprotein receptor class A domain containing 4)
- LONRF1 (LON peptidase N-terminal domain and ring finger 1)
- MAN1A1 (mannosidase alpha class 1A member 1)
- MB (myoglobin)
- MS4A14 (membrane spanning 4-domains A14)
- MYL2 (myosin light chain 2)
- NCK2 (NCK adaptor protein 2)
- NHSL1 (NHS like 1)
- NOC3L (NOC3 like DNA replication regulator)
- NPPB (natriuretic peptide B)
- NUDT16 (nudix hydrolase 16)
- OGFRL1 (opioid growth factor receptor like 1)
- P2RY12 (purinergic receptor P2Y12)
- P2RY13 (purinergic receptor P2Y13)
- PALD1 (phosphatase domain containing paladin 1)
- PDE3B (phosphodiesterase 3B)
- PDE4D (phosphodiesterase 4D)
- PDGFC (platelet derived growth factor C)
- PDK4 (pyruvate dehydrogenase kinase 4)
- PELI2 (pellino E3 ubiquitin protein ligase family member 2)
- PHLPP1 (PH domain and leucine rich repeat protein phosphatase 1)
- PIAS2 (protein inhibitor of activated STAT 2)
- PICALM (phosphatidylinositol binding clathrin assembly protein)
- PIEZO1 (piezo type mechanosensitive ion channel component 1 (Er blood group))
- PIP5K1B (phosphatidylinositol-4-phosphate 5-kinase type 1 beta)
- PPARGC1B (PPARG coactivator 1 beta)
- PRKCE (protein kinase C epsilon)
- PRKCH (protein kinase C eta)
- PRUNE2 (prune homolog 2 with BCH domain)
- PSMA1 (proteasome 20S subunit alpha 1)
- PSME4 (proteasome activator subunit 4)
- PSTPIP2 (proline-serine-threonine phosphatase interacting protein 2)
- RCAN1 (regulator of calcineurin 1)
- RHOBTB3 (Rho related BTB domain containing 3)
- RPS6KA2 (ribosomal protein S6 kinase A2)
- RTN4RL1 (reticulon 4 receptor like 1)
- SESN1 (sestrin 1)
- SLC22A23 (solute carrier family 22 member 23)
- SLC40A1 (solute carrier family 40 member 1)
- SMAP2 (small ArfGAP2)
- SORT1 (sortilin 1)
- SRGAP1 (SLIT-ROBO Rho GTPase activating protein 1)
- SRGAP2 (SLIT-ROBO Rho GTPase activating protein 2)
- ST6GALNAC3 (ST6 N-acetylgalactosaminide alpha-2,6-sialyltransferase 3)
- STAMBPL1 (STAM binding protein like 1)
- SYCP3 (synaptonemal complex protein 3)
- SYTL2 (synaptotagmin like 2)
- TAF4B (TATA-box binding protein associated factor 4b)
- TBXAS1 (thromboxane A synthase 1)
- TCAP (titin-cap)
- TMC7 (transmembrane channel like 7)
- TNNC1 (troponin C1, slow skeletal and cardiac type)
- TNNI3 (troponin I3, cardiac type)
- TPM1 (tropomyosin 1)
- TRAPPC5 (trafficking protein particle complex subunit 5)
- TSC22D3 (TSC22 domain family member 3)
- UST (uronyl 2-sulfotransferase)
- WASF2 (WASP family member 2)
- WASHC2A (WASH complex subunit 2A)
- WASHC2C (WASH complex subunit 2C)
- ZBTB16 (zinc finger and BTB domain containing 16)
- ZCCHC14 (zinc finger CCHC-type containing 14)
- ZDHHC14 (zDHHC palmitoyltransferase 14)
- ZMAT1 (zinc finger matrin-type 1)
- ZNF189 (zinc finger protein 189)
- ZNF846 (zinc finger protein 846)
